GO term: deuterosome
Species: Bos taurus
Database: Gene Ontology annotations
Description: A spherical, electron dense, cytoplasmic structure that is involved in de novo assembly of centrioles.
Identifier: GO:0098536
Parent terms: is a intracellular membraneless organelle
Aspect: cellular component
Evidence codes: IBA biological aspect of ancestor; IEA electronic annotation; ISS sequence or structural similarity

Genes annotated directly (4):
- CDC20B (cell division cycle 20B): located in, IEA
- DEUP1 (deuterosome assembly protein 1): is active in, IBA | located in, IEA
- PLK4 (polo like kinase 4): located in, ISS
- SASS6 (SAS-6 centriolar assembly protein): located in, IEA
